Organism: Rattus norvegicus
Source: miRDB v6.0
Method: targets predicted by MirTarget, scored from 50 to 100; a score above 80 is most likely real

Predicted targets, score 80 to 90 (66):
C15h8orf58, Vat1, Crkl, Slc44a2, Zfp281, Ahcyl2, Shkbp1, Plod1, Sft2d2, Ppp2r3a, Ing5, Dgkz, Nectin1, Ubp1, Fbxo30, Strn3, Map2k1, Adgrg2, Sar1a, Nrip3, Zic5, Ppfia1, Calcr, Astn1, Frk,
Rgs9, Ccne2, Baalc, F13b, Dpp3, Sack1h, Kcna6, Xpo5, Cntn2, Usf1, Olig3, Eml5, Zfp644, Mgat4a, Ucn2, Bnc2, Ptpn4, Gpr165, Rap1gds1, Slc6a1, Bdkrb2, Mycn, Lhx2, Asic2, Dcx,
Mex3c, Fam107a, Kidins220, Edn2, Scd, Snx15, Taf5, Ctnnd2, Pdgfra, Bmp3, Fam167a, Prtg, Elmod1, Pnoc, Rtn4rl1, Slc25a54

Predicted targets, score 90 to 100 (26):
Kitlg, Htr2c, Fgd6, Gmfb, Letm2, Nav3, Fam76a, Ap1s2, Tbl1xr1, Arhgap1, Slc35g2, Zmym4, Capn5, Notch1, Pacs1, Daam1, Grem2, Ubl4a, Vamp2, Ppp1r11, Ttc19, Rras, Tmem79, Agtrap, Akap6,
Camta1

Transcript models since retired from RefSeq, score 80 or more (2):
NM_001009424, NM_001108175

microRNA: rno-miR-449c-5p
